# Ribosome: biogenesis

Organism: Caenorhabditis elegans
Source: WormCat

Genes (53):
- Y54E10A.10 (Ribosome production factor 2 homolog)
- rrp-1 (Ribosomal RNA processing protein 1 homolog)
- gldi-1 (NLE domain-containing protein;WD_REPEATS_REGION domain-containing protein)
- C39E9.12 (SAP domain-containing protein)
- F58B3.4 (NUC153 domain-containing protein)
- pro-2 (Nucleolar complex protein 2 homolog)
- urb-1 (Nucleolar pre-ribosomal-associated protein 1 C-terminal domain-containing protein)
- bop-1 (Ribosome biogenesis protein BOP1 homolog)
- nola-3 (Putative H/ACA ribonucleoprotein complex subunit 3)
- T25G3.3 (60S ribosomal export protein NMD3)
- dkc-1 (Putative H/ACA ribonucleoprotein complex subunit 4)
- nol-9 (Polynucleotide 5'-hydroxyl-kinase nol-9)
- nol-16 (Nucleolar protein 16)
- nol-6 (Nucleolar protein 6)
- Y48A6C.4 (Pre-rRNA-processing protein Ipi1 N-terminal domain-containing protein)
- W09C5.1 (Ribosome biogenesis protein NSA2 homolog)
- F25H8.2 (H/ACA ribonucleoprotein complex non-core subunit NAF1)
- T02H6.1 (WD_REPEATS_REGION domain-containing protein)
- C43E11.9 (60S ribosome subunit biogenesis protein NIP7 homolog)
- nol-10 (NUC153 domain-containing protein)
- tsr-2 (Pre-rRNA-processing protein TSR2 homolog)
- mals-1 (Mitochondrial Assembly of ribosomal Large Subunit)
- nst-1 (Guanine nucleotide-binding protein-like 3 homolog)
- F30A10.9 (PIN domain-containing protein)
- pro-1 (Pre-rRNA-processing protein pro-1)
- F53E10.6 (RRP15-like protein)
- Y54E5B.2 (WD_REPEATS_REGION domain-containing protein)
- T22H9.1 (rRNA biogenesis protein RRP36)
- Y61A9LA.10 (Bms1-type G domain-containing protein)
- ZC434.4 (Ribosomal RNA-processing protein 7 homolog)
- ZK792.5 (Nucleolar protein 9)
- nifk-1 (RRM domain-containing protein)
- K12H4.3 (Ribosome biogenesis protein BRX1 homolog)
- garr-1 (putative H/ACA ribonucleoprotein complex subunit 1-like protein)
- K07E8.7 (Pseudouridine synthase)
- rrp-8 (Ribosomal RNA-processing protein 8)
- nol-14 (Nucleolar protein 14)
- Y54G11A.17 (L51_S25_CI-B8 domain-containing protein)
- lpd-7 (Pescadillo homolog)
- F10E7.5 (Ribosome assembly factor mrt4)
- F44G4.1 (Brix domain-containing protein F44G4.1)
- Y48A6B.3 (Putative H/ACA ribonucleoprotein complex subunit 2-like protein)
- K10C3.5 (Elongation factor-like 1;Tr-type G domain-containing protein)
- tag-151 (Pre-rRNA-processing protein TSR1 homolog)
- rbd-1 (RRM domain-containing protein)
- ZK1127.5 (putative RNA 3'-terminal phosphate cyclase-like protein)
- Y46E12BL.2 (Ribosomal RNA-processing protein 12-like conserved domain-containing protein)
- K05C4.5 (WD_REPEATS_REGION domain-containing protein)
- lpd-6 (Brix domain-containing protein)
- nol-58 (Nop domain-containing protein)
- sbds-1 (Ribosome maturation protein SBDS)
- shq-1 (Protein SHQ1 homolog)
- znf-593 (Zinc finger protein 593 homolog)
